Organism: Mus musculus
Source: Alliance of Genome Resources curated wild-type expression
Aspect: anatomical structure

Genes expressed here (4):
- Col3a1 (collagen, type III, alpha 1): (TS15, RNA in situ) PMID:8785585; (TS17, RNA in situ) PMID:8785585
- Gdf6 (growth differentiation factor 6): (TS19, RNA in situ) PMID:32737436
- Ezh2 (enhancer of zeste 2 polycomb repressive complex 2 subunit): (TS26, RT-PCR) PMID:40923763; (TS23, RT-PCR) PMID:40923763; 1 more
- Hlx (H2.0-like homeobox): (TS20, RNA in situ) PMID:24764455; (TS17, RNA in situ) PMID:24764455

Further genes annotated to more specific terms (142):
- Notch1 (notch 1)
- Chd4 (chromodomain helicase DNA binding protein 4)
- Jag1 (jagged 1)
- Edn1 (endothelin 1)
- Plvap (plasmalemma vesicle associated protein)
- Lyve1 (lymphatic vessel endothelial hyaluronan receptor 1)
- Nfatc1 (nuclear factor of activated T cells, cytoplasmic, calcineurin dependent 1)
- Col6a2 (collagen, type VI, alpha 2)
- Fn1 (fibronectin 1)
- Crabp2 (cellular retinoic acid binding protein II)
- Pitpnb (phosphatidylinositol transfer protein, beta)
- Tbx18 (T-box18)
- Tgfb2 (transforming growth factor, beta 2)
- Myc (Myc proto-oncogene, bHLH transcription factor)
- Sfi1 (Sfi1 homolog, spindle assembly associated (yeast))
- Thbs2 (thrombospondin 2)
- Arid3b (AT-rich interaction domain 3B)
- Epor (erythropoietin receptor)
- Dmd (dystrophin, muscular dystrophy)
- Mest (mesoderm specific transcript)
- Kit (Kit proto-oncogene receptor tyrosine kinase)
- Sox9 (SRY (sex determining region Y)-box 9)
- Igfbp5 (insulin-like growth factor binding protein 5)
- Erp44 (endoplasmic reticulum protein 44)
- Adgre1 (adhesion G protein-coupled receptor E1)
- Cdkn1b (cyclin dependent kinase inhibitor 1B)
- Ctnnb1 (catenin beta 1)
- Peg3 (paternally expressed 3)
- Gucy1a1 (guanylate cyclase 1, soluble, alpha 1)
- Upk3b (uroplakin 3B)
- Bmp4 (bone morphogenetic protein 4)
- Flna (filamin, alpha)
- Col1a2 (collagen, type I, alpha 2)
- Pdlim7 (PDZ and LIM domain 7)
- Kdr (kinase insert domain protein receptor)
- Dchs1 (dachsous cadherin related 1)
- Eln (elastin)
- Cdkn1c (cyclin dependent kinase inhibitor 1C)
- Itgb2 (integrin beta 2)
- Sct (secretin)
- Smad1 (SMAD family member 1)
- Adm (adrenomedullin)
- Pitx2 (paired-like homeodomain transcription factor 2)
- Dhrs7 (dehydrogenase/reductase 7)
- Itga4 (integrin alpha 4)
- Myh9 (myosin, heavy polypeptide 9, non-muscle)
- Muc16 (mucin 16)
- Col2a1 (collagen, type II, alpha 1)
- Adamts2 (ADAM metallopeptidase with thrombospondin type 1 motif 2)
- Lmna (lamin A)
- Lox (lysyl oxidase)
- Prss50 (serine protease 50)
- Mir125b-1 (microRNA 125b-1)
- Fap (fibroblast activation protein)
- Alcam (activated leukocyte cell adhesion molecule)
- Fbn1 (fibrillin 1)
- Col6a1 (collagen, type VI, alpha 1)
- Podxl (podocalyxin-like)
- Stmn2 (stathmin-like 2)
- Ltbp1 (latent transforming growth factor beta binding protein 1)
- Aldh1a2 (aldehyde dehydrogenase family 1, subfamily A2)
- Fbln2 (fibulin 2)
- Cdh1 (cadherin 1)
- Meis2 (Meis homeobox 2)
- Pdgfra (platelet derived growth factor receptor, alpha polypeptide)
- Crabp1 (cellular retinoic acid binding protein I)
- Cxcl12 (C-X-C motif chemokine ligand 12)
- Mycn (Mycn proto-oncogene, bHLH transcription factor)
- Hba-a1 (hemoglobin alpha, adult chain 1)
- Trpv1 (transient receptor potential cation channel, subfamily V, member 1)
- Col1a1 (collagen, type I, alpha 1)
- Pmp22 (peripheral myelin protein 22)
- Mir199a-2 (microRNA 199a-2)
- Ccbe1 (collagen and calcium binding EGF domains 1)
- Rnf20 (ring finger protein 20)
- Emilin1 (elastin microfibril interfacer 1)
- Prox1 (prospero homeobox 1)
- Tcf21 (transcription factor 21)
- Grn (granulin)
- Tgfb1 (transforming growth factor, beta 1)
- Tgfb3 (transforming growth factor, beta 3)
- Col14a1 (collagen, type XIV, alpha 1)
- Itgb5 (integrin beta 5)
- Mmp17 (matrix metallopeptidase 17)
- Nbl1 (NBL1, DAN family BMP antagonist)
- Or52e19b (olfactory receptor family 52 subfamily E member 19B)
- Gja1 (gap junction protein, alpha 1)
- Meis1 (Meis homeobox 1)
- Pdpn (podoplanin)
- Lhx9 (LIM homeobox protein 9)
- Wt1 (WT1 transcription factor)
- Rbp1 (retinol binding protein 1, cellular)
- Prnp (prion protein)
- Msln (mesothelin)
- Smad9 (SMAD family member 9)
- Glis1 (GLIS family zinc finger 1)
- S100a6 (S100 calcium binding protein A6 (calcyclin))
- Slit2 (slit guidance ligand 2)
- Mfap4 (microfibrillar-associated protein 4)
- Serping1 (serine (or cysteine) peptidase inhibitor, clade G, member 1)
- Fzd2 (frizzled class receptor 2)
- Flt4 (FMS-like tyrosine kinase 4)
- Stab1 (stabilin 1)
- Sulf1 (sulfatase 1)
- Srsf3 (serine and arginine-rich splicing factor 3)
- Tnxb (tenascin XB)
- Col13a1 (collagen, type XIII, alpha 1)
- Isl1 (ISL1 transcription factor, LIM/homeodomain)
- Tnc (tenascin C)
- Cyp26b1 (cytochrome P450, family 26, subfamily b, polypeptide 1)
- Hba-a2 (hemoglobin alpha, adult chain 2)
- S100a10 (S100 calcium binding protein A10 (calpactin))
- Ackr4 (atypical chemokine receptor 4)
- Icam2 (intercellular adhesion molecule 2)
- Myh10 (myosin, heavy polypeptide 10, non-muscle)
- Scrib (scribbled planar cell polarity)
- Nkx2-5 (NK2 homeobox 5)
- Aldh1a1 (aldehyde dehydrogenase family 1, subfamily A1)
- Upk1b (uroplakin 1B)
- Reln (reelin)
- Igf2 (insulin-like growth factor 2)
- Mir503hg (Mir503, Mir351, and Mir322 host gene)
- Coro1b (coronin, actin binding protein 1B)
- Lrp2 (low density lipoprotein receptor-related protein 2)
- Npr3 (natriuretic peptide receptor 3)
- H19 (H19, imprinted maternally expressed transcript)
- Eng (endoglin)
- Col6a3 (collagen, type VI, alpha 3)
- Capn6 (calpain 6)
- S100a11 (S100 calcium binding protein A11)
- Krt18 (keratin 18)
- Hspg2 (perlecan (heparan sulfate proteoglycan 2))
- Mir199a-1 (microRNA 199a-1)
- Col15a1 (collagen, type XV, alpha 1)
- Dhh (desert hedgehog)
- Dcn (decorin)
- Mir125b-2 (microRNA 125b-2)
- Mab21l2 (mab-21-like 2)
- Mki67 (antigen identified by monoclonal antibody Ki 67)
- Postn (periostin, osteoblast specific factor)
- Hexim1 (hexamethylene bis-acetamide inducible 1)
- Smad5 (SMAD family member 5)

Structure: visceral mesothelium
Identifier: EMAPA:37804
Parent terms: is a mesothelium
Child terms with annotated genes: visceral pericardium (140); peritoneum visceral mesothelium (6)
